Organism: Homo sapiens
Source: Enrichr library BioPlex 2017
Set type: proteins that physically interact with the named protein or belong to its complex
Resource: http://bioplex.hms.harvard.edu/

Genes (27):
ARRB1 CCT2 CCT3 CCT5 CCT6A CCT6B CCT7 EPB41L5 GPBP1L1 HSPD1 MRPS11 NUAK2 PFDN1 PFDN4 PFDN6 PIP5K1A PYM1 RPS14 RWDD2B SOST SPATA24 TCF25 TCP1 TSGA10IP TYW3
VBP1 ZNF816

Gene list: DCAF5
